adult serotonergic IP neuron
Drosophila melanogaster, Alliance of Genome Resources curated wild-type expression

Adult serotonergic neuron whose cell body is located in a cluster of approximately six cells the inferior protocerebrum (Giang et al., 2011). Some of these neurons project to the contralateral hemisphere and innervate the optic lobe (Valles and White, 1988). There are also some arborizations in the superior medial protocerebrum and the posterior lateral protocerebrum (Xu et al., 2016).

Identifier: FBbt:00110937
Synonyms: 5-HTPMPV; adult serotonergic inferior medial protocerebrum neuron; adult serotonergic PMPV neuron; adult serotonergic posterior medial protocerebrum, ventral neuron
Parent terms: is a serotonergic IP neuron; is a adult serotonergic PMP neuron; part of adult brain

Genes expressed here (2):
- ple (pale): (adult stage, in situ reporter) PMID:27936023
- Trhn (Tryptophan hydroxylase neuronal): (adult stage, in situ reporter) PMID:27936023; (adult stage, immunohistochemistry) PMID:20177707
